Gene set: PMC6420765-12864 2019 5550 MOESM5 ESM.xlsx-D4 Vs D9-FDR 0 05 logFC 2 RPKM 1 CENPX
Species: Homo sapiens
Database: Enrichr library Rummagene transcription factors
Study: PMC6420765
Set type: gene sets mined from supplementary tables of open-access papers
Resource: https://rummagene.com/

Genes (101):
- FN3K (fructosamine 3 kinase)
- ASB2 (ankyrin repeat and SOCS box containing 2)
- KLHDC8B (kelch domain containing 8B)
- TSPAN15 (tetraspanin 15)
- ACTA1 (actin alpha 1, skeletal muscle)
- GPX3 (glutathione peroxidase 3)
- DLX2 (distal-less homeobox 2)
- SGCA (sarcoglycan alpha)
- LGALS3 (galectin 3)
- CLCNKB (chloride voltage-gated channel Kb)
- PLAAT1 (phospholipase A and acyltransferase 1)
- CEBPA (CCAAT enhancer binding protein alpha)
- DPP7 (dipeptidyl peptidase 7)
- VIM (vimentin)
- PARP3 (poly(ADP-ribose) polymerase family member 3)
- GATA5 (GATA binding protein 5)
- EFNA1 (ephrin A1)
- CPNE2 (copine 2)
- IGF2 (insulin like growth factor 2)
- TRIM45 (tripartite motif containing 45)
- ERP27 (endoplasmic reticulum protein 27)
- PTP4A3 (protein tyrosine phosphatase 4A3)
- MXRA8 (matrix remodeling associated 8)
- PHC2 (polyhomeotic homolog 2)
- IDH2 (isocitrate dehydrogenase (NADP(+)) 2)
- DIPK1B (divergent protein kinase domain 1B)
- FBXW5 (F-box and WD repeat domain containing 5)
- MXRA7 (matrix remodeling associated 7)
- HEY2 (hes related family bHLH transcription factor with YRPW motif 2)
- ZNF219 (zinc finger protein 219)
- RGS16 (regulator of G protein signaling 16)
- MMP15 (matrix metallopeptidase 15)
- KAZALD1 (Kazal type serine peptidase inhibitor domain 1)
- MTFR1L (mitochondrial fission regulator 1 like)
- CBX4 (chromobox 4)
- HLX (H2.0 like homeobox)
- PRR14 (proline rich 14)
- TSC22D3 (TSC22 domain family member 3)
- FAM110A (family with sequence similarity 110 member A)
- CLCNKA (chloride voltage-gated channel Ka)
- THEM6 (thioesterase superfamily member 6)
- EGFL7 (EGF like domain multiple 7)
- NTF4 (neurotrophin 4)
- FDXR (ferredoxin reductase)
- RNF14 (ring finger protein 14)
- CRIP1 (cysteine rich protein 1)
- SHD (Src homology 2 domain containing transforming protein D)
- PNMT (phenylethanolamine N-methyltransferase)
- BORCS6 (BLOC-1 related complex subunit 6)
- FAM78A (family with sequence similarity 78 member A)
- PKDCC (protein kinase domain containing, cytoplasmic)
- TINAGL1 (tubulointerstitial nephritis antigen like 1)
- RNF208 (ring finger protein 208)
- RBM38 (RNA binding motif protein 38)
- ROGDI (rogdi atypical leucine zipper)
- FGF8 (fibroblast growth factor 8)
- CREG1 (cellular repressor of E1A stimulated genes 1)
- PLK3 (polo like kinase 3)
- KCNJ11 (potassium inwardly rectifying channel subfamily J member 11)
- PDLIM7 (PDZ and LIM domain 7)
- ASB12 (ankyrin repeat and SOCS box containing 12)
- SLC25A34 (solute carrier family 25 member 34)
- LYL1 (LYL1 basic helix-loop-helix family member)
- TEAD3 (TEA domain transcription factor 3)
- CBX8 (chromobox 8)
- LOXL1 (lysyl oxidase like 1)
- TLE6 (TLE family member 6, subcortical maternal complex member)
- GPR162 (G protein-coupled receptor 162)
- FGF16 (fibroblast growth factor 16)
- LY6H (lymphocyte antigen 6 family member H)
- ZNF205 (zinc finger protein 205)
- TRH (thyrotropin releasing hormone)
- IRX2 (iroquois homeobox 2)
- KCNA5 (potassium voltage-gated channel subfamily A member 5)
- SAMD10 (sterile alpha motif domain containing 10)
- GATA2 (GATA binding protein 2)
- PLN (phospholamban)
- MAZ (MYC associated zinc finger protein)
- FRS3 (fibroblast growth factor receptor substrate 3)
- KRT16 (keratin 16)
- HAPLN1 (hyaluronan and proteoglycan link protein 1)
- DUSP5 (dual specificity phosphatase 5)
- TMEM198 (transmembrane protein 198)
- SMIM3 (small integral membrane protein 3)
- PTH2 (parathyroid hormone 2)
- SMPD1 (sphingomyelin phosphodiesterase 1)
- MIMS2 (mitochondrial inner membrane structural 2)
- FAM3A (FAM3 metabolism regulating signaling molecule A)
- THRA (thyroid hormone receptor alpha)
- DDIT4 (DNA damage inducible transcript 4)
- INAFM2 (InaF motif containing 2)
- SERPINF1 (serpin family F member 1)
- RAB5IF (RAB5 interacting factor)
- MAMDC4 (MAM domain containing 4)
- TPM2 (tropomyosin 2)
- DLK1 (delta like non-canonical Notch ligand 1)
- SLC16A3 (solute carrier family 16 member 3)
- WFIKKN1 (WAP, follistatin/kazal, immunoglobulin, kunitz and netrin domain containing 1)
- LTBR (lymphotoxin beta receptor)
- NHERF2 (NHERF family PDZ scaffold protein 2)
- VSTM2L (V-set and transmembrane domain containing 2 like)
